Gene set: LATERAL ELEMENT
Species: Homo sapiens
Database: Enrichr library COMPARTMENTS Curated 2025
Set type: proteins located in a subcellular compartment
Resource: https://compartments.jensenlab.org/Search

Genes (9):
BLM, BRCA1, BRCA2, KASH5, MEI4, RAD51, SYCP2, SYCP2L, SYCP3
